Organism: Homo sapiens
Source: Enrichr library Rare Diseases GeneRIF ARCHS4 Predictions
Set type: genes associated with a disease
Resource: https://www.ncbi.nlm.nih.gov/gene/about-generif

Genes (200):
ANO5, PALS2, SYNGR4, SMPDL3A, INS-IGF2, PCSK1, RAB17, PAPSS2, DNAJC22, PCSK2, SHISAL2B, TMEM33, AHSG, ITIH2, HADH, HPN, HNMT, PHKG1, FNIP1, SSR1, GPC3, GLRA1, APOM, RBP4, MLXIPL,
SLC39A5, TOR1AIP2, ANXA7, POGLUT2P1, CYSTM1, PPP1CB, SMIM22, MPC2, PTPRN, SERPINA7, IAPP, G6PC1, TSPYL1, SEC22B, APOA2, SRPRB, PROC, SCP2, BPIFB2, SCG3, PRELID3B, ELAPOR1, RIN2, PFKFB2, GOLT1A,
FABP1, SLC16A12, PLD1, SLC7A2, ARSB, SERPINA11, LIN7C, FAM47E-STBD1, SERPINA1, STRN3, GSTO2, SSR4, PDX1, PIPOX, TF, SERPINA3, PNPO, PARM1, A1CF, PRXL2C, TBC1D24, ZDHHC2, ASGR2, SEMA4G, MRLN,
NEUROD1, C5, GAD2, SYT14, THAP5, SELENOP, CASR, AGMAT, RGN, TMEM37, TMEM59, SMLR1, ANKS4B, CIROZ, INS, HLF, CHP1, TMED4, HGD, ERO1B, AGT, CSNK1A1, ENPP5, C2, RP11-407N17.3,
ABCC6, SEC11C, HNF4A, GDA, FAM76A, DNAJC3, RFX6, MAFA, ANKRD40, PTPRH, REEP3, PCK1, NPC1L1, PARVB, SCGN, MAN1A1, MIER1, SERPIND1, FFAR4, STBD1, QPCT, F10, USH1C, APOB, ELL2,
SLC5A9, CYP4F12, SLC15A1, NR1H4, FAM3B, UGT2A3, MST1P2, KHK, SERPINF2, FXYD2, FMO5, ABCC8, AMBP, A2M, DYNLT3, RAB33B, TTC22, SLC7A8, KCNK16, MGST2, TM4SF5, DEPP1, RNF128, PHYH, TMED6,
TMEM236, ACAT1, CYP27A1, SLC13A5, MIA2, F11, TMEM176B, HEPACAM2, SLC30A8, GCNT4, SCG5, FGL1, GPX2, VIL1, APOH, ANXA4, MTTP, CHGB, RP11-903H12.5, F2, ENTPD3, ENPP1, GPX3, ITIH3, RNASE4,
PTEN, SCIN, RRAGD, SAR1B, RAB3B, MAOA, ACAA2, TMEM45B, CHDH, CFI, ASGR1, SLC38A4, NR0B2, MATN3, LPIN3, RPH3AL, CPE, PTPN3, SLC25A34, UCN3, PBLD, NAA20, SLC29A4, ADCYAP1, G6PC2

Gene list: Hyperinsulinism focal
